receptor clustering (GO:0043113)
Mus musculus, miEAA, GO Annotations indirect mature

microRNAs (78):
mmu-let-7b-5p, mmu-let-7e-5p, mmu-miR-1187, mmu-miR-1195, mmu-miR-124-3p, mmu-miR-129-5p, mmu-miR-139-5p, mmu-miR-143-3p, mmu-miR-15a-5p, mmu-miR-17-5p, mmu-miR-181a-5p, mmu-miR-1843b-5p, mmu-miR-1894-3p, mmu-miR-1903, mmu-miR-1953, mmu-miR-1958, mmu-miR-203-3p, mmu-miR-207, mmu-miR-212-5p, mmu-miR-216a-5p, mmu-miR-216b-5p, mmu-miR-223-3p, mmu-miR-24-3p, mmu-miR-26a-5p, mmu-miR-301b-3p,
mmu-miR-3074-2-3p, mmu-miR-3082-5p, mmu-miR-3089-5p, mmu-miR-30e-5p, mmu-miR-3102-3p, mmu-miR-3108-5p, mmu-miR-329-3p, mmu-miR-337-3p, mmu-miR-338-5p, mmu-miR-339-5p, mmu-miR-340-5p, mmu-miR-342-3p, mmu-miR-3470b, mmu-miR-34b-5p, mmu-miR-362-3p, mmu-miR-362-5p, mmu-miR-377-3p, mmu-miR-382-5p, mmu-miR-425-5p, mmu-miR-466a-5p, mmu-miR-466e-5p, mmu-miR-466f-3p, mmu-miR-466h-5p, mmu-miR-466i-3p, mmu-miR-466j,
mmu-miR-466m-5p, mmu-miR-466n-5p, mmu-miR-466p-5p, mmu-miR-466q, mmu-miR-467f, mmu-miR-471-3p, mmu-miR-5135, mmu-miR-539-5p, mmu-miR-542-3p, mmu-miR-544-5p, mmu-miR-546, mmu-miR-6365, mmu-miR-665-3p, mmu-miR-669c-3p, mmu-miR-669m-5p, mmu-miR-7018-3p, mmu-miR-7023-3p, mmu-miR-706, mmu-miR-7068-3p, mmu-miR-7073-3p, mmu-miR-712-5p, mmu-miR-713, mmu-miR-758-3p, mmu-miR-759, mmu-miR-760-5p,
mmu-miR-764-3p, mmu-miR-804, mmu-miR-9-5p
